SIM1 (SIM bHLH transcription factor 1)
Homo sapiens, ChEA3 tissue library, hematopoietic

Content: genes co-expressed with the factor in samples of this tissue

Co-expressed genes (300):
SIGLEC15, CAMK2A, OR5M2P, RP11-15E1.4, AC008746.9, RP11-684B2.5, RP11-25D10.1, CYP3A54P, MRPS6P4, AP000350.8, RP3-354J5.3, RP11-57B24.2, RP11-507F16.1, PHLDB1, PDLIM1P2, ADCY5, SIGLEC29P, RP11-69M1.1, CCDC70, HSPD1P8, RP11-866E20.1, GRAMD4P1, RP11-511I11.2, RBM22P1, CTC-559E9.9,
ATP6V0CP1, RP4-675G8.3, MRPL42P3, OR4B1, RP11-140K17.2, KRT18P56, TCHHL1, VTI1BP3, OR56A3, RIPPLY1, KRT18P68, RNASE9, OR10R2, AC004824.1, AC004824.2, RP11-552E4.2, MORN5, TULP3P1, AC004987.10, AP000593.5, VN1R8P, OR4B2P, RP11-731D1.1, PRAMEF34P, RP1-229K20.8,
APOBEC4, OR13Z3P, CALR3, PIEZO1P2, BET1P1, RAD23BP3, FXYD6P2, TSSK1A, RP5-1065J22.2, OR7G3, MBL2, IGLVIV-65, RNF133, CTC-559E9.12, RP5-1119A7.11, AC012306.2, RP11-294O2.1, ENPP7, ANKK1, FRMPD2B, SDR16C6P, SSX11P, GLYCAM1, RP11-448N11.2, PRRG4,
GFRA3, RPL23AP56, POTEM, AC010240.3, ABC7-481722F1.1, AC098826.5, GSC2, LIPG, METTL17, SOAT2, RP11-339B21.8, CCDC63, ABCF2P1, RPL9P16, SLC25A3P2, IFNWP9, ESX1, PATJ, USP8, OR7E4P, OR4F14P, CCDC122, FAT1P1, TSSK6, TNR,
KIF18BP1, RP11-546B8.1, AC006335.11, SMARCE1P4, ACTN4P1, MYO1H, RP11-648M2.1, PRAMEF14, CACNG8, WFDC1, GLDCP1, BNIP3P4, RDH16, CHAF1B, EIF4BP2, C2orf81, NDUFB11P1, PRSS40A, SRCIN1, EML1, ZNF556, TAFA3, ERCC4, HYAL4, AP002962.1,
PPP3R2, SPOCD1, KCNJ18, RPS18P1, TRAV8-6, CTD-2521M24.4, KRTAP7-1, CFAP54, AC008914.1, ARMC8P1, ZNF626, RP11-431K24.2, CYP3A5, NCAN, RHOJ, PCSK1, LYZL4, TRUB2, NLRP13, ARL10, GPR157, NHSL1, XKRX, CLRN1, SYT5,
RP11-297K7.1, CSPG4P12, EFCAB10, FGF13, KCNMB1, GDA, RP1-217P22.2, SAMD1, HES2, SEMA3B, RP11-8J9.5, SSTR2, EPPIN, AC005281.1, HNRNPA1P54, GS1-531I17.2, GIP, EFCAB3, LRRC37A14P, RP11-613G13.1, RP11-680E19.2, CH17-60O17.11, IGHVII-44-2D, VN1R4, OR4K6P,
OR2AL1P, LCE2B, AC006483.5, MARK2P4, RP11-169K17.2, SCDP1, CXCL1P1, RP11-456A14.1, RSPH1, CLDN25, RP11-307A17.2, EIF5P2, UBTFL3, MYPN, PTGES3P5, RP4-724P12.2, RP11-44N17.2, ELL2P3, RP11-118H4.3, ST6GALNAC2P1, RP11-79M21.3, ADGRF1, RXFP3, TRPM6, OR5AL1,
AF238378.7, SPEM2, NEGR1, RP11-667M19.5, PECR, GDPGP1, RP11-223J15.2, MTCO2P5, WNT8A, OR5AC2, HUNK, SHCBP1, RP11-561N12.8, CROCCP3, ADAM7, RP4-666O22.3, EYA4, IL1RAP, TRIM63, PNLIPRP1, TSSK1B, OR4A18P, FAM177A1, PIGPP4, AC005086.3,
BCL7C, GSDMB, IP6K3, PGAM1P13, RP11-428I12.1, RP11-810H18.1, RP11-616K6.1, RP11-25D10.2, AC009274.6, LTO1, C8orf34, ADAMTS16, AC005255.5, GJC1, PPP1R1A, GRM6, SLC2A11, OR51A4, NTAN1, ZNF480, CH507-145C22.2, RIMS2, L2HGDH, OBSCN-AS1, RAET1E,
RPS20P22, COQ6, FAM90A27P, LIPF, RP11-397K18.1, SIGLEC11, RP11-651J20.1, RP11-429A20.2, KRTAP2-2, ATP5F1EP1, CCIN, SLC16A10, AS3MT, RP11-1037D22.1, CIMIP5, TBX6, RP11-787P24.4, TSPAN10, CPXM2, CHDH, COX6CP16, SNX14, RP11-104H15.12, RP11-174C7.1, CCDC74A,
THAP12P4, CHN2, CNR2, AC060834.2, MYOZ3, RP1-95L4.2, OR52Y1P, FAM228B, PRAMEF30P, CIR1P2, SAGE4P, RP11-810O3.2, RP11-286N22.8, CLN6, RP11-68D16.2, RP11-440D17.2, ZFP14, PKIB, RP11-96F8.1, CLCA2, ZNF414, GLCE, STEEP1, CHST6, HNRNPA1P27
